# Endothelial, Hippocampus

Organism: Homo sapiens
Source: ScType database
Tissue: Hippocampus

Expressed markers (52):
ABCB1A ABCC4 ABCG2 AFAP1L1 ATP10A CDH5 CGNL1 CLDN5 CLEC2D CLIC5 CMTM8 CYYR1 EBF1 EGFL7 ENG ESAM FGD5 FLT1 FN1 FOXQ1 GIMAP6 HMCN1 HSPA12B ID1 KANK3
KITLG KLF2 KLF4 LEF1 LTBP4 LY6S MECOM NOS3 NOSTRIN OCLN PAQR5 PECAM1 PGLYRP1 PLTP PODXL PRKCH PROM1 PTPRB ROBO4 SLC2A1 SLCO1A4 SOX18 TEK TIE1 USHBP1
VWA1 ZFP366
